CoA-dependent peptidyl-lysine N6-myristoyltransferase activity
Homo sapiens, Gene Ontology annotations

Catalysis of the reaction: L-lysyl-[protein] + tetradecanoyl-CoA = CoA + H+ + N(6)-tetradecanoyl-L-lysyl-[protein].

Identifier: GO:0140770
Parent terms: is a peptidyl-lysine N6-myristoyltransferase activity
Aspect: molecular function
Evidence codes: IEA electronic annotation

Genes annotated directly (2):
- NMT1 (N-myristoyltransferase 1): enables, IEA
- NMT2 (N-myristoyltransferase 2): enables, IEA
